Organism: Homo sapiens
Source: ChEA3 tissue library, muscle
Content: genes co-expressed with the factor in samples of this tissue

Co-expressed genes (299):
AMBN, MUC16, CABS1, OLFM3, LRRC55, CH507-152C13.3, TFAP2B, BCL11A, SOX2, CRABP1, RAX, TYR, AGGF1P5, CFI, RXFP2, CRB1, SHH, PAX6, BHMT, CRYAA, CASR, WNT6, EFNA5, RP3-416J7.1, VSX2,
DRC11, TMEM132C, RP11-344L13.1, PLD5, ZNF333, RP11-44F21.4, IL9, LALBA, KLK6, RAB3C, NKD1, SPATA17, AC006509.7, RP11-179A10.2, OR6C3, RP11-24B13.2, EYA1, RPS20P35, RPS20P2, CCNI2, HTATSF1P1, Z97634.3, RP11-290O12.1, RP11-390K5.1, SCYL3,
AC016700.6, SPINT2, STK26, RP11-761N21.2, SYCP2L, PLSCR5, SPATA4, GREP1, RP11-119J18.1, GRHL2, OR4L1, BEX3, RP11-1217F2.18, EXPH5, SNCAIP, MTND6P13, RBM22P2, CES5AP1, ZNF738, ATOH7, JPH4, VGLL1, RGS12, CRYGC, LRP2,
MTND6P10, TBR1, RP11-358L22.2, MYEF2, GARIN2, SLC60A2P1, RPS23P8, NDST3, B3GAT2, HTR2C, MIXL1, RPS6P7, FZD3, AMER3, RP5-994D16.11, KLK5, RP11-484L7.1, RPL39P3, MYADML, COL4A5, WNT7B, RIT1, DCD, RP11-113I24.1, RPL41P2,
DAPL1, SMARCA1, RP11-1217F2.17, AC005255.3, KB-1269D1.8, DPP10, HNRNPA1P40, MSR1, OR4A5, OR5A1, WNT2B, KCNH8, RP6-166C19.22, TNP2, MTND2P6, NEUROG1, CRYBB1, POU4F2, RHD, XKR7, OR7E161P, RP11-722G7.1, ZNF397, RP11-328L11.1, RP11-154D6.2,
CPB1, DEFB126, NECTIN4, CLUL1, PCDHA1, SLITRK2, NPVF, LDHBP3, ORC6, STK31, RP11-694O4.1, UBXN6, GRIA4, NF1P3, PLS3, BEX1, RP1-190J20.2, CTPS2, RGS16, NPHS1, HOOK1, STPG1, SLCO2A1, PTPRZ1, CRYBA1,
CALN1, ZNF286B, AC092170.1, EPS8L1, GPC3, HNRNPDP2, H3-3A, PHF6, FGF19, SFRP1, OR4A44P, CTD-2224J9.4, OR5T3, PURG, TCERG1L, ZIC3, RP11-769N22.2, NR2E1, EPHB2, GJA10, ZNF83, TMSB15B, CYP2C44, MMAB, RP11-185J20.2,
AC073055.2, CNTN4, NYNRIN, RP11-618I10.2, FRMPD3, RP11-331O9.2, ELL2P3, CGN, APOBEC3D, PPM1K, CEP41, HOXB4, SLC13A3, CFHR4, RAB11FIP4, RPS29P24, GNGT1, ARHGAP28, RP11-567B20.2, KRTAP24-1, RP11-354K4.1, BICDL1, FCRL4, AP000619.5, SYT10,
MTND1P23, BEX4, OR10R1P, RHOV, ZNF688, BARX2, ELAVL4, SLC9B1P4, MARK2P11, RPF2P2, PCDHB1, GABRP, AP003385.2, CYP7A1, LRCH2, TDRP, ADGRV1, OR4C15, PCYT1B, GALP, CYLC1, COL26A1, REG3G, WNT10A, OR5AK3P,
TAAR2, FDCSP, OR9K2, LYPD4, RP4-724P12.2, IPMKP1, CDH1, TRPC5, NXF4, FEZF1, ADAMTS18, SEPTIN3, CREG2, RP11-617J18.1, VSNL1, CNTN5, CTD-2521M24.4, APOOP1, HOXB3, ALDH1A2, PKHD1L1, PGAP1, FRMPD2, SLC39A12, SLCO1B1,
TMEM207, SPANXN1, ARHGEF26, GXYLT1, PCDHGB6, MTND2P7, ZNF733P, DACH2, WSB1, ACSM3, HTR4, OTX1, CLEC6A, RP11-1396O13.15, NLRP2, C2orf15, RP11-697E23.1, ALDH7A1, RP3-468B3.4, RP11-93O17.1, AC152010.1, FAT3, CTD-2272G21.1, SRGAP1, AC012497.2,
RP13-93L13.2, RP11-481A20.10, RP11-962G15.2, IGLON5, HSFY1P1, BEX2, GNL2P1, PRSS16, RP11-404E12.1, SLC6A2, LRRC4C, KLHL4, LCMT2, CMB9-22P13.1, OR8J3, COL4A6, GOLGA6L9, FGL1, CTAGE16P, RP11-652G5.2, CFAP144, OR5AM1P, RP11-234B24.5, RFC3P1

Transcription factor: OLIG3 (oligodendrocyte transcription factor 3)
